GO term: glucan 1,4-alpha-glucosidase activity
Species: Arabidopsis thaliana
Database: Gene Ontology annotations
Description: Catalysis of the hydrolysis of terminal (1->4)-linked alpha-D-glucose residues successively from non-reducing ends of the chains with release of beta-D-glucose.
Identifier: GO:0004339
Synonyms: glucoamylase activity
Parent terms: is a alpha-glucosidase activity
Aspect: molecular function
Evidence codes: IEA electronic annotation

Genes annotated directly (2):
- AT5G11720 (Glycosyl hydrolases family 31 protein): enables, IEA
- HGL1 (heteroglycan glucosidase 1): enables, IEA
